Relations of Homo sapiens MEIOC in curated interaction databases, through Pathway Commons

MEIOC interacts with DUSP16 (BioGRID) [PMID 33961781]; GBA1 (BioGRID) [PMID 34644545]; IQCN (IntAct/BioGRID) [PMID 28514442, 33961781]; NIN (BioGRID) [PMID 28718761]; NINL (BioGRID) [PMID 28718761]; NR2C2 (BioGRID) [PMID 30463901]; NUP35 (BioGRID) [PMID 32344865]; NXF2 (IntAct/BioGRID) [PMID 28514442, 33961781]; NXF2B (IntAct/BioGRID) [PMID 28514442, 33961781]; PRKN (BioGRID) [PMID 35256949]; RNF43 (BioGRID) [PMID 34702444]; TIPARP (BioGRID) [PMID 35439318]; TRIM52 (BioGRID) [PMID 33961781]; ZNF550 (IntAct/BioGRID) [PMID 28514442, 33961781].